Organism: Drosophila melanogaster
Source: Alliance of Genome Resources disease annotations
Evidence codes: IEA electronic annotation

Associated genes (1):
- Grip (Glutamate receptor interacting protein): implicated via orthology, IEA based on Grip1 (Mmu)

Disease: Fraser syndrome
A syndrome characterized by cryptophthalmos, syndactyly, ambiguous genitalia, laryngeal and genitourinary malformations, oral clefting, and mental retardation that has material basis in homozygous or compound heterozygous mutation in the FRAS1 gene on chromosome 4q21, the FREM2 gene on chromosome 13q13, or the GRIP1 gene on chromosome 12q14.
Identifier: DOID:0090001
Synonyms: cryptophthalmos-syndactyly syndrome; cryptophthalmos with other malformations
Parent terms: is a autosomal recessive disease; is a cryptophthalmia; is a syndactyly; is a syndrome; is a Urogenital Abnormalities; is a Multiple Abnormalities; is a Respiratory System Abnormalities
Child terms with annotated genes: Fraser syndrome 3 (1)
